# protein phosphatase 4 complex

Organism: Caenorhabditis elegans
Source: Gene Ontology annotations
Aspect: cellular component
Evidence codes: IBA biological aspect of ancestor; IEA electronic annotation

A protein serine/threonine phosphatase complex formed by the catalytic subunit of protein phosphatase 4 plus one or more regulatory subunits.

Genes annotated directly (2):
- smk-1 (Serine/threonine-protein phosphatase 4 regulatory subunit 3-like central domain-containing protein): part of, IBA; IEA
- ppfr-2 (Protein Phosphatase Four Regulatory subunit): part of, IEA; IBA

Identifier: GO:0030289
Parent terms: is a protein serine/threonine phosphatase complex
